MOLT16
Homo sapiens, Harmonizome dataset CCLE Cell Line Gene Mutation Profiles

Set type: cell line
Association: gene-cell line associations by mutation of gene in cell line
Measurement: gene mutation by hybrid capture sequencing

Genes (182):
HERC2 TTBK2 STARD3 PER1 DIP2C RPS6KA2 NACA PIK3C2A HLF PLK2 CTTN FFAR2 MTOR ALS2 MCM3AP-AS1 ERBB2 FBN1 PDGFRB PIK3CA HDAC1 TP63 MAP4K4 ARFGEF1 CSMD3 HDAC4
MAML3 MYO3B LTBR BLM ITPR1 RGL4 INSR DYRK1B AIFM1 BRIP1 NUAK1 VEGFC MYH10 CLP1 PIM2 VPS13B TMEM123 FLNA SUZ12 MYH11 USP6 ULK2 TRRAP F8 ADAM17
EGFR TEX14 NUP210 PDE4DIP ARHGEF10 CBFA2T3 MYBL2 TTK IRAK1 MAST1 MAP3K1 PLCG1 SIRAL2 COQ8A AURKC RIPK4 EHBP1 PRKDC LIFR MAP4K2 MYB CIT NR3C1 RPS6KB1 PTK6
DNAH8 TNFSF10 PCM1 PIP5K1A TNN FANCD2 CACNB2 AKAP9 CHD8 KMT2A DTX1 PHIP STK31 ZBTB16 RAPGEF2 ATM TNK2 FN1 EPHA10 EPHA6 ADGRG4 CARD11 PAX3 HIF1A MAP2K1
ITPR2 BMPR2 FGFR3 CYLD UBE3B EEF1D BLNK GUCY2C KNL1 RPS6KA1 ASTN1 RHOA KLK7 STK25 ATP13A5 TGS1 CSNK1G1 COL1A1 HSPB1 TRIM33 PDCD11 DLC1 PAXIP1 GRIA3 BCR
CREB3L2 NCOA3 CNTRL XPC MAP2K6 NCAM1 MAP3K14 MIEN1 PMS2 TP53 CD40 INHBA LIMK2 JARID2 BRSK2 RECQL4 ILK NR1H2 SACS VRK2 TCF21 FLI1 URB2 ZNF423 PIK3C2G
MAP3K21 CNTN6 PRKD2 EPHB6 PRKAR1A CDC42BPA PRKCA FOXO3 PIK3CD ADAM28 FMN2 PBX1 CCND1 BMI1 MSH2 CLTCL1 IRS1 BCL6 NPR2 EML4 NPRL2 BTRC ETV1 TTN KDR
PTEN NKD2 FGFR2 AKAP12 GRIN2A WT1 PREX2
